lag-1 (Suppressor of hairless protein homolog)
Caenorhabditis elegans, TransmiR v3, ChIP-seq

Level 1: binding at a predicted promoter (1):
cel-mir-249

Level 2: binding at a promoter supported by high-throughput data (2):
- cel-mir-250
- cel-mir-61
